# Chromobox family (CBX)

Organism: Homo sapiens
Source: HGNC gene groups

References: PMID:21047797.

Members (8):
CBX4 CBX7 CBX2 CBX5 CBX3 CBX1 CBX6 CBX8

Identifier: HGNC group 976
